Organism: Homo sapiens
Source: TISSUES (Jensen lab), knowledge channel; confidence from 1 to 5
Aspect: BrendaTissueOBO

Genes annotated directly: confidence 4, UniProtKB-RC (22):
- PDE4DIP (phosphodiesterase 4D interacting protein)
- ADCY5 (adenylate cyclase 5)
- NCOA1 (nuclear receptor coactivator 1)
- KCNA7 (potassium voltage-gated channel subfamily A member 7)
- TNNT2
- MEF2D (myocyte enhancer factor 2D)
- TTN (titin)
- RPL3L (ribosomal protein L3 like)
- NEBL (nebulette)
- RYR2 (ryanodine receptor 2)
- FHL2 (four and a half LIM domains 2)
- TNNI3
- FKBP1B (FKBP prolyl isomerase 1B)
- GJA1 (gap junction protein alpha 1)
- HHATL (hedgehog acyltransferase like)
- TRIM55 (tripartite motif containing 55)
- PDE3A (phosphodiesterase 3A)
- ZFP28 (ZFP28 zinc finger protein)
- CAMK2D (calcium/calmodulin dependent protein kinase II delta)
- TNNC1
- ATP2B4 (ATPase plasma membrane Ca2+ transporting 4)
- STOML2 (stomatin like 2)

Term: cardiac muscle
The principal muscle tissue of the vertebrate heart made up of striated fibers that appear to be separated from each other under the electron microscope but that function in long-term rhythmic contraction as if in protoplasmic continuity.
Identifier: BTO:0000199
Parent terms: is a muscle; part of heart; part of vertebrate muscular system
Child terms with annotated genes: myocardium (5)
